Set: hsa-miR-4783-5p
Species: Homo sapiens
Database: Harmonizome dataset TargetScan Predicted Nonconserved microRNA Targets
Link: http://www.targetscan.org/cgi-bin/targetscan/vert_70/targetscan.cgi?mirg=hsa-miR-4783-5p
Set type: microRNA
Association: target gene-microRNA associations predicted using nonconserved miRNA seed sequences
Measurement: association by computational motif search

Genes (33):
IL10 NXNL1 CEACAM5 UBE2G2 PHOSPHO1 NCBP3 CEND1 PLEKHN1 PUS7 LLPH LSG1 EGR4 GRIN1 FLT4 CLDN5 GSC LPCAT1 CRTC1 PMEPA1 CRKL HIC1 MNX1 ANKRD11 SH3RF3 OTP
POU3F1 APC2 MIR1915HG UVSSA CAPN6 ATCAY SSTR1 ABLIM1
